# Tfdp1 (transcription factor Dp 1)

Organism: Mus musculus
Source: DoRothEA
Confidence scale: A (highest, curated) to E (lowest, predicted from motifs or co-expression)

Confidence B, positive mode of regulation (12):
- Rrm1 (ribonucleotide reductase M1)
- Ptma (prothymosin alpha)
- Cdk1 (cyclin dependent kinase 1)
- Dhfr (dihydrofolate reductase)
- Ccne2 (cyclin E2)
- Mybl2 (Myb proto-oncogene like 2)
- Tyms (thymidylate synthase)
- Pcna (proliferating cell nuclear antigen)
- Ckap2l (cytoskeleton associated protein 2-like)
- Hnrnpul1 (heterogeneous nuclear ribonucleoprotein U-like 1)
- Ccne1 (cyclin E1)
- Cav1 (caveolin 1, caveolae protein)
